Gene set: 8505C
Species: Homo sapiens
Database: Harmonizome dataset CCLE Cell Line Gene CNV Profiles
Description: Established from undifferentiated thyroid carcinomas of a 78 year old female patient. (BRENDA Tissue and Enzyme Source Ontology, BTO_0005550)
Set type: cell line
Association: gene-cell line associations by copy number variation of gene across cell lines
Measurement: copy number variation by microarray

High copy number (161):
LOC100134868, FAM182A, OR2V1, CNTNAP4, HBZ, FGF1, ORM1, PTPRN2, KRT76, WWOX, UGT2B15, ITIH1, SNORD19B, GNL3, SNORD69, GLT8D1, SPCS1, NEK4, SNORD19, IQCF3, IQCF4P, IQCF6, GRM2, TEX264, LINC00696,
DUSP7, IQCF5, IQCF1, IQCF2, ACTR8, SELENOK, DCAF1, CHDH, MIR4787, RBM15B, MANF, MIR135A1, GLYCTK, MUSTN1, STIMATE, STIMATE-MUSTN1, ITIH3, ITIH4, RFT1, BAP1, RAD54L2, ACY1, RPL29, ABHD14B, ABHD14A,
PARP3, GPR62, PCBP4, RRP9, POC1A, ABHD14A-ACY1, IL17RB, HEMK1, C3orf18, MAPKAPK3, CISH, PRKCD, MIRLET7G, WDR82, CACNA2D3-AS1, LRTM1, ZMYND10, TMEM115, CYB561D2, NPRL2, DNAH1, SPATA12, PHF7, NISCH, TNNC1,
SEMA3G, PBRM1, ALAS1, TLR9, TWF2, NICN1, TCTA, AMT, WNT5A, HYAL3, NAA80, IFRD2, MST1, APEH, HYAL1, TUSC2, HYAL2, ESRG, PPM1M, QARS, USP19, NDUFAF3, WDR6, IMPDH2, MIR425,
DALRD3, MIR191, DAG1, P4HTM, CCDC66, TASOR, QRICH1, PDE12, HESX1, CACNA2D2, ASB14, ARHGEF3-AS1, CACNA1D, IL17RD, STAB1, DENND6A, ARF4, CDHR4, AMIGO3, RNF123, GMPPB, MON1A, MST1R, MIR5193, INKA1,
IP6K1, PTH1R, MYL3, NRADDP, CCDC12, RBM5-AS1, USP4, SCAP, C3orf62, MIR4271, RASSF1, LAMB2, CCDC71, KLHDC8B, LAMB2P1, CIMIP7, BSN-DT, BSN, RBM6, TKT, ARIH2, GNAI2, SEMA3B, LSMEM2, RHOA,
APPL1, UQCC5, NT5DC2, UBA7, CAMKV, TRAIP, ARIH2OS, KIAA1143, ZNF502, ZNF501, KIF15

Low copy number (135):
CBFB, PHAF1, TRADD, B3GNT9, ONECUT3, SWT1, SLC35D4, CTNNA3, ENOSF1, POMZP3, PPFIBP1, SHISA9, CCKAR, LOC100133091, CTRB1, LURAP1L, LINC01549, SLC15A5, FBXO31, ARHGAP11B, AUTS2, APC, LOC100288637, SPRNP1, GLI3,
SYCE1, NBPF10, NOTCH2NLA, PDIA3P1, PRKAB2, HYDIN2, CHD1L, CGN, MIR554, PI4KB, ZNF687, RFX5, FMO5, GPHRB, GJA8, ACP6, TNFAIP8L2-SCNM1, TIPE2, SEMA6C, PEX11B, GNRHR2, RBM8A, VPS72, HJV, SCNM1,
LYSMD1, TMOD4, PSMD4, TXNIP, PIP5K1A, ITGA10, POLR3GL, ANKRD34A, LIX1L, H3C13, SELENBP1, POGZ, MIR5087, SEC22B, LOC728989, BOLA1, H2AC20, SV2A, H2AC21, H2BC21, SF3B4, MTMR11, OTUD7B, PRPF3, NUDT17,
TCHHL1, S100A10, RPTN, S100A11, PIAS3, POLR3C, CD160, PLEKHO1, CIART, ECM1, MIR4257, MCL1, FALEC, ADAMTSL4, TARS2, FCGR1A, C1orf54, LINGO4, GPHRA, CTSS, ENSA, CELF3, RIIAD1, OAZ3, GOLPH3L,
CTSK, THEM5, LOC100132111, THEM4, C2CD4D, CA14, APH1A, ANP32E, PDZK1, ANXA9, C1orf56, CDC42SE1, BNIPL, MLLT11, MINDY1, GABPB2, TCHH, FLG, RPRD2, GJA5, TUFT1, ANKRD35, RNF115, PKD1P1, CERS2,
PSMB4, MRPL9, HORMAD1, BCL9, HRNR, CRNN, FLG2, VPS45, TDRKH, SNRPG
